Organism: Mus musculus
Source: Mouse Genome Informatics, Mammalian Phenotype annotations of single-gene genotypes

Genes whose perturbation gives this phenotype (4):
- Aire (autoimmune regulator): Aire<tm1Mand>/Aire<+> PMID:18414681; Aire<tm1.1Doi>/Aire<tm1.1Doi> PMID:18414681; Aire<tm1Mand>/Aire<tm1.1Doi> PMID:18414681
- Hnf1b (HNF1 homeobox B): Hnf1b<tm2Ics>/Hnf1b<+> PMID:33527355
- Prss3b (serine protease 3B): Prss3b<tm1.1Satom>/Prss3b<+> PMID:30487519
- Zfp14 (zinc finger protein 14): Zfp14<tm1Xch>/Zfp14<tm1Xch> PMID:36349645; Zfp14<tm1Xch>/Zfp14<+> PMID:36349645

Phenotype: chronic pancreas inflammation
persistent inflammatory response in the pancreas, often caused by persistent infection or during an autoimmune response
Identifier: MP:0003341
Parent terms: is a pancreas inflammation; is a chronic inflammation
